Phenotype: increased choline level
Species: Mus musculus
Database: Mouse Genome Informatics, Mammalian Phenotype annotations of single-gene genotypes
Description: greater than the normal amount of choline (2-hydroxyethyltrimethylammonium), an amino alcohol that occurs widely in living organisms as a constituent of certain types of phospholipids and in the neurotransmitter acetylcholine
Identifier: MP:0021128
Synonyms: elevated choline level
Parent terms: is a abnormal choline level

Genes whose perturbation gives this phenotype (1):
- Slc25a48 (solute carrier family 25, member 48): Slc25a48<em1(IMPC)J>/Slc25a48<em1(IMPC)J> PMID:39111307
